Organism: Mus musculus
Source: DIANA-TarBase v9

Targets supported by HITS-CLIP (3):
- Stxbp3 (syntaxin binding protein 3)
- Tmem248 (transmembrane protein 248)
- Pcgf3 (polycomb group ring finger 3)

microRNA: mmu-miR-495-5p
